T cell, Breast
Homo sapiens, CellMarker 2.0

Cell Ontology: CL:0000084
Papers: Molecular profiling reveals a hypoxia signature in breast implant-associated anaplastic large cell lymphoma. Haematologica 2020 (PMID 32414854) | A single-cell RNA expression atlas of normal, preneoplastic and tumorigenic states in the human breast. The EMBO journal 2021 (PMID 33950524)
Tissue: Breast
Condition: normal

Marker genes (4):
- CD3: experiment (PMID 32414854)
- CD4 (CD4 molecule): experiment (PMID 33950524)
- CD5 (CD5 molecule): experiment (PMID 32414854)
- CD8A (CD8 subunit alpha): experiment (PMID 33950524)
